ZFPM1 (zinc finger protein, FOG family member 1)
Homo sapiens, ChEA3 tissue library, prostate

Content: genes co-expressed with the factor in samples of this tissue

Co-expressed genes (300):
ZNF414, ZNF771, CTU1, CTC-260F20.3, TRMT2A, P2RY11, METRN, MED16, RP11-315D16.2, CTD-2192J16.22, GP1BB, BRICD5, RP11-542C16.2, DBIL5P, BAIAP3, SLC49A3, DEGS2, QTGAL, EPN3, CTC-479C5.12, DGCR6, DNAJC17, DND1, YWHAEP1, RPL5P9,
RP11-10G12.2, CTC-484M2.1, JMJD8, SPDYE7P, HMGB1P1, RMND5B, FUZ, ST13P2, RPL23AP57, PTGDR2, RP11-130L8.3, DNASE2, RPL13AP6, ANKRD19P, RP11-434D2.9, PRMT7, SRPK2P1, ARID3A, RP11-734E19.1, GINS2, RP4-785G19.2, MTND4P30, CIAO3, GS1-309P15.4, RP11-983G14.3,
RPS8P10, B3GNT4, MGC2752, RP11-290O12.1, SUN3, AC009950.1, SLA2, MIEN1, FRG1FP, DHRS7B, MESD, FOXP3, TMEM223, RP11-345J4.5, RP11-692M12.5, ALKBH4, POLD4, ZNF526, RPL21P122, FOXH1, TM7SF2, RSPH9, RPL12P12, CCDC34, NR1I3,
SHC1P2, SIX3, FAM133DP, DALRD3, SH2D7, RP11-48B14.1, TRAPPC5, MMP24, ANKRD16, AIPL1, ALKBH7, GAGE1, DPP6, RPL12P27, SLC39A4, DNAJC30, TTC36, IRF2BPL, EMILIN3, RP11-480O10.2, RAD9A, TBCAP3, THOC2, TIMM50, PHKG1,
DNAJB12, RPSAP75, MRGBP, RNASEK-C17orf49, AC008686.1, RP11-36C20.1, CCDC74BP1, NPM1P4, RPL13AP3, COPS6, C17orf67, RP11-90O23.1, LIN7B, AMDHD2, YBX1P1, STOML1, DGAT1, HAUS5, CABP7, FAM110A, ZNF428, PPP1R27, FIBP, BRD7P2, GCDH,
AC111200.2, MXD3, SLC5A2, UQCC3, CSTL1, AL354828.1, GFER, RP1-296G17.3, RPF2, MMAB, LL0XNC01-131B10.2, TREX2, KRTAP5-4, ZNRD2, PRMT2IP, PPCDC, ZNF257, SUPT4H1, RPL23AP38, SMDT1, MGMT, FIMP1, IFT122, LIPT2, PSMD10P2,
CCDC107, CCL15, MPV17L2, RPL13, FDX2, RP11-23E10.4, C1orf35, ST13P15, RP11-234N17.1, GPATCH1, RPGRIP1, GBP1P1, GDF11, FAM221B, TIMM22, NTMT1, NKPD1, HSD17B1, TIMM13, CTD-2090I13.3, ESS2, RP11-691N7.6, GCC1, RP11-354K4.1, TEKT3,
TRMT61A, COA8, PPM1N, HMGB1P5, PTRH1, MRPS11, SLC13A1, SLC25A48, GABBR2, RPL5P24, AD000671.6, NDUFS6, AC091492.2, OR7E14P, SHCBP1L, RP11-356M20.2, CIMIP2A, HMGN1P38, PPP1R14D, RUNDC1, SNRNP35, CRLF2, PGP, SNRNP48, PIGM,
ARHGAP19-SLIT1, WDR55, RP11-24B13.2, STK16, CHST5, RP11-93O17.2, RPS26, HOXC9, U47924.6, RP5-928E24.4, SLC4A1APP1, RP11-54D18.4, BNIP3P1, RPL12P42, RPL5P12, MNS1, ECE2, RAB13, RP11-3B12.4, SLC60A2P1, ANAPC7, AC007192.4, SLC46A1, TTLL2, EIF5AL1,
DLEC1, SIL1, RWDD4P2, RP11-820K3.2, HMGN1P37, RP11-113I24.1, GGTA2P, PHKG2, RP11-701I24.1, FUT2BP, EIF2S2P2, PURA, THAP7, LYPD4, HMGN2P3, WDR83, LSMEM2, MYL10, GRK4, ST13P3, COG7, POLR1G, ZNF688, ITFG2, CMB9-22P13.1,
RPL12P13, CD72, PIPSL, BCL7A, CTC-454I21.3, NR2C2AP, RP11-804M7.1, FAM78A, KLLN, KCTD19, RP11-443I9.1, SURF2, APC2, PTCD1, JMJD7-PLA2G4B, MAMDC4, C19orf25, NCR1, CWF19L2, OAZ1, EIF5B, MARCHF9, AC004953.1, SRP72P1, SOX12,
MIXL1, GOLGA6L5P, NPB, TIMM8B, RNPEPL1, THTPA, KB-1027C11.4, MEA1, CISD3, RP11-1081M5.3, GAGE12E, OR8B6P, KRT42P, FRG1EP, CDX2, ZNF689, HMGN1P14, FGF22, RPL23AP31, KNOP1P4, HS3ST1, RP4-583P15.15, CBARP, RPL13A, PYCR3
